# tp53

Organism: Homo sapiens
Source: Harmonizome dataset GeneRIF Biological Term Annotations
Set type: biological term
Association: gene-biological term associations from literature-supported statements describing functions of genes
Measurement: association by literature curation

tumor protein p53. This gene encodes a tumor suppressor protein containing transcriptional activation, DNA binding, and oligomerization domains. The encoded protein responds to diverse cellular stresses to regulate expression of target genes, thereby inducing cell cycle arrest, apoptosis, senescence, DNA repair, or changes in metabolism. Mutations in this gene are associated with a variety of human cancers, including hereditary cancers such as Li-Fraumeni syndrome. Alternative splicing of this gene and the use of alternate promoters result in multiple transcript variants and isoforms. Additional isoforms have also been shown to result from the use of alternate translation initiation codons (PMIDs: 12032546, 20937277). [provided by RefSeq, Feb 2013] (NCBI Entrez Gene Database, 7157)

Genes (181):
ABCB1, ADGRB1, AICDA, AKT1, ALKBH2, APC, APOBEC3B, AR, ARID1A, ATF3, ATM, ATP1B2, ATP5F1A, ATRX, BAALC, BAX, BBC3, BCL2, BCL2L1, BCL6, BCLAF1, BIK, BIRC3, BRAF, BRCA1,
BRCA2, CA9, CCND1, CCNE1, CCR5, CDA, CDH1, CDKN1A, CDKN1B, CDKN2A, CDKN2B, CHEK2, CTNNB1, CXCL12, CXCR4, CYP1A1, DCC, DCK, DDHD2, DICER1, DRD4, EGFR, EPAS1, EPCAM, ERBB2,
ESR1, EZH2, FAS, FASLG, FBXW7, FGFR1, FGFR2, FGFR3, FGFR4, FHIT, FLT1, GSN, GSTM1, GSTP1, GSTT1, GUCY1A1, HIC1, HMGB1, HMOX1, HRAS, ID1, IDH1, IDH2, IGF2R, IL10,
ITGB4, KEAP1, KIF23, KLF6, KLLN, KMT2A, KMT2D, KMT5A, KRAS, KRT7, LDLR, LGALS1, LIG1, MDM2, MDM4, MGMT, MIR10B, MIR1228, MIR125A, MIR145, MIR15A, MIR16-1, MIR17, MIR181A2, MIR25,
MIR29A, MIR30D, MIR3151, MIR34A, MIR34B, MIR34C, MIR491, MIR502, MIR98, MKI67, MMP9, MTOR, MYC, MYCL, MYCN, NBN, NFE2L2, NFKB1, NOTCH1, NQO1, NRAS, NRF1, NT5C2, NT5C3A, NTRK1,
PCBP1, PGR, PHLPP1, PIK3CA, PLK1, PMAIP1, PPARG, PPARGC1A, PPM1D, PRKCD, PROM1, PSMD4, PTEN, PTPN6, RAD51, RAPGEF1, RASSF1, RB1, RELA, RLIM, RPS6, RSF1, RUNX3, S100A4, SERPINE1,
SET, SF3B1, SMAD4, SOX2, SP1, SPARC, SPP1, SRSF3, STK11, TERT, TGFB1, TNF, TNFRSF10B, TNFRSF11A, TP53, TP53BP1, TP63, TP73, TSG101, TTK, TUSC3, USP7, VCAN, VDR, VHL,
WRAP53, WRN, XPC, ZAP70, ZNF280B, ZNF703
